# magnesium ion homeostasis

Organism: Canis lupus familiaris
Source: Gene Ontology annotations
Aspect: biological process
Evidence codes: IBA biological aspect of ancestor; IEA electronic annotation

Any process involved in the maintenance of an internal steady state of magnesium ions within an organism or cell.

Genes annotated directly (2):
- A0A8I3PP02: involved in, IEA; IBA
- CNNM3 (cyclin and CBS domain divalent metal cation transport mediator 3): involved in, IEA; IBA

Genes annotated directly: involved in, IEA (5):
CNNM1 CNNM2 CNNM4 KCNA1 TRPM7

Further genes annotated to more specific terms (1):
SLC41A1

Identifier: GO:0010960
Parent terms: is a monoatomic cation homeostasis; is a inorganic ion homeostasis
Child terms with annotated genes: intracellular magnesium ion homeostasis (2)
